PMC3729040-NIHMS474885-supplement-1.pdf-29-ZEB1 ZEB1
Homo sapiens, Enrichr library Rummagene transcription factors

Study: PMC3729040
Set type: gene sets mined from supplementary tables of open-access papers
Resource: https://rummagene.com/

Genes (46):
- TMEM151B (transmembrane protein 151B)
- TNFAIP6 (TNF alpha induced protein 6)
- AKAP13 (A-kinase anchoring protein 13)
- CKS2 (CDC28 protein kinase regulatory subunit 2)
- GATM (glycine amidinotransferase)
- WWTR1 (WW domain containing transcription regulator 1)
- MICOS10-NBL1 (MICOS10-NBL1 readthrough)
- KCTD14 (potassium channel tetramerization domain containing 14)
- AQP9 (aquaporin 9)
- EDNRA (endothelin receptor type A)
- TNIK (TRAF2 and NCK interacting kinase)
- GRM3 (glutamate metabotropic receptor 3)
- TRPM3 (transient receptor potential cation channel subfamily M member 3)
- HS3ST2 (heparan sulfate-glucosamine 3-sulfotransferase 2)
- CREB5 (cAMP responsive element binding protein 5)
- MAFF (MAF bZIP transcription factor F)
- NR3C2 (nuclear receptor subfamily 3 group C member 2)
- LEF1 (lymphoid enhancer binding factor 1)
- ANP32CP (acidic nuclear phosphoprotein 32 family member C, pseudogene)
- FERMT2 (FERM domain containing kindlin 2)
- PILRB (paired immunoglobin like type 2 receptor beta)
- PRL (prolactin)
- PTP4A3 (protein tyrosine phosphatase 4A3)
- SQOR (sulfide quinone oxidoreductase)
- CDH4 (cadherin 4)
- ANP32A (acidic nuclear phosphoprotein 32 family member A)
- ABAT (4-aminobutyrate aminotransferase)
- TRA2A (transformer 2 alpha homolog)
- FOLR2 (folate receptor beta)
- ALDH6A1 (aldehyde dehydrogenase 6 family member A1)
- SLC35F2 (solute carrier family 35 member F2)
- SH3GL2 (SH3 domain containing GRB2 like 2, endophilin A1)
- NBL1 (NBL1, DAN family BMP antagonist)
- GLS (glutaminase)
- ID4 (inhibitor of DNA binding 4)
- VEGFA (vascular endothelial growth factor A)
- BGN (biglycan)
- IL1R2 (interleukin 1 receptor type 2)
- FOLR3 (folate receptor gamma)
- ADGRL2 (adhesion G protein-coupled receptor L2)
- STXBP1 (syntaxin binding protein 1)
- PLAU (plasminogen activator, urokinase)
- TRIO (trio Rho guanine nucleotide exchange factor)
- CTDSP2 (CTD small phosphatase 2)
- LAMC1 (laminin subunit gamma 1)
- NOVA1 (NOVA alternative splicing regulator 1)
